microRNA set: GO0043525 positive regulation of neuron apoptotic process
Species: Rattus norvegicus
Database: miEAA, miRWalk GO mature

microRNAs (11):
rno-miR-222-3p, rno-miR-30b-5p, rno-miR-124-3p, rno-miR-30c-5p, rno-miR-221-3p, rno-miR-30a-5p, rno-miR-133a-3p, rno-miR-30e-5p, rno-miR-18a-5p, rno-miR-30d-5p, rno-miR-21-5p
